# negative regulation of chondrocyte differentiation

Organism: Rattus norvegicus
Source: Gene Ontology annotations
Aspect: biological process
Evidence codes: IEA electronic annotation; IMP mutant phenotype; ISO sequence orthology; ISS sequence or structural similarity

Any process that stops, prevents, or reduces the frequency, rate or extent of chondrocyte differentiation.

Genes annotated directly (9):
- Adamts12 (ADAM metallopeptidase with thrombospondin type 1 motif, 12): involved in, IEA; ISO
- Chadl (chondroadherin-like): involved in, IEA; ISO
- Efemp1 (EGF-like fibulin extracellular matrix protein 1): involved in, ISS; ISO
- Gdf5 (growth differentiation factor 5): involved in, IEA; ISO
- Mkx (mohawk homeobox): involved in, IMP PMID:27370800
- Nr5a2 (nuclear receptor subfamily 5, group A, member 2): involved in, ISS; ISO
- Pth (parathyroid hormone): involved in, IMP PMID:11604398
- Ptpn11 (protein tyrosine phosphatase, non-receptor type 11): involved in, ISS; ISO
- Sox9 (SRY-box transcription factor 9): acts upstream of or within, ISO | involved in, ISS

Genes annotated directly: acts upstream of or within, ISO (8):
Bmp4, Ctnnb1, Gli2, Ltbp3, Pthlh, Rarb, Rarg, Wnt9a

Genes annotated directly: involved in, ISO (6):
- Adamts7 (ADAM metallopeptidase with thrombospondin type 1 motif, 7)
- Ccn4 (cellular communication network factor 4)
- Grem1 (gremlin 1, DAN family BMP antagonist)
- Nkx3-2 (NK3 homeobox 2)
- Snai2 (snail family transcriptional repressor 2)
- Tgfbr1 (transforming growth factor, beta receptor 1)

Further genes annotated to more specific terms (2):
- Rflna (refilin A)
- Rflnb (refilin B)

Identifier: GO:0032331
Synonyms: down regulation of chondrocyte differentiation; down-regulation of chondrocyte differentiation; downregulation of chondrocyte differentiation
Parent terms: is a regulation of chondrocyte differentiation; is a negative regulation of cell differentiation; is a negative regulation of cartilage development
Regulates: negatively regulates chondrocyte differentiation
Child terms with annotated genes: negative regulation of chondrocyte development (3)
